cell redox homeostasis
Candidozyma auris, Gene Ontology annotations

Any process that maintains the redox environment of a cell or compartment within a cell.

Identifier: GO:0045454
Parent terms: is a cellular homeostasis
Aspect: biological process
Evidence codes: IEA electronic annotation

Genes annotated directly: acts upstream of or within, IEA (21):
B9J08_001381, B9J08_003442, CJI97_000322, CJI97_000545, CJI97_000635, CJI97_000995, CJI97_001196, CJI97_001520, CJI97_001905, CJI97_001935, CJI97_002068, CJI97_002209, CJI97_002217, CJI97_002612, CJI97_002765, CJI97_002994, CJI97_003892, CJI97_004168, CJI97_004424, CJI97_004906, CJI97_005515
